C26 non-peptidase homologs (C26-NPH)
Drosophila melanogaster, FlyBase gene groups

Identifier: FBgg0001489
Parent terms: subgroup of Cysteine-type non-peptidase homologs (C-NPH); subgroup of Peptidase family c26 (C26)

Members (1):
- r (rudimentary)
